Set: negative regulation of endothelial cell differentiation (GO:0045602)
Species: Danio rerio
Database: FishEnrichr library GO Biological Process GeneRIF Predicted zscore
Set type: genes predicted for the term from their co-expression with genes already linked to it

Genes (78):
ackr3b acvrl1 adgra2 ahr2 amotl2a aqp1a.1 aqp8a.1 bmp10 cav1 ccdc80 cdh5 cldn5a creb3l2 crip2 dll4 dusp6 dysf edn1 ednraa egfl7 egr1 ehd1b eng epas1b erg
esama etsrp flt1 flt4 fosl2 foxa2 foxc1a foxc1b foxo1a frem1b gadd45ab gas6 gna12a heg1 hes1 hey2 hlx1 hspg2 igf2b igfbp1a igfbp6b il4r.1 il6st itga5 jam3b
jdp2b kank3 kdr kdrl klf6a ldb2a mcamb msna myo1cb myo1ea notch1b pdgfrb plod1a prdm1a rhoua robo4 smad3a socs3a sox18 sox7 spry4 stab2 tbx2b tgfb3 tie1
tmem88a tpm4a trpv4
